D-ribulokinase activity
Candida albicans SC5314, Gene Ontology annotations

Catalysis of the reaction: ATP + D-ribulose = ADP + D-ribulose 5-phosphate.

Identifier: GO:0019150
Parent terms: is a phosphotransferase activity, alcohol group as acceptor; is a carbohydrate kinase activity
Aspect: molecular function
Evidence codes: IBA biological aspect of ancestor

Genes annotated directly (2):
- CAALFM_C301570WA (uncharacterized protein): enables, IBA
- CAALFM_C402620CA (putative phosphotransferase): enables, IBA
